paraxial mesoderm
Danio rerio, Alliance of Genome Resources curated wild-type expression

Mesoderm which is lateral to the neural tube on both sides.

Identifier: ZFA:0000255
Parent terms: is a mesoderm; is a trunk mesenchyme
Child terms with annotated genes: segmental plate (728)
Aspect: zebrafish anatomy
Further genes annotated only to more specific terms: 614

Genes expressed here (209):
- actc1b: (Gastrula:Bud, RNA in situ)
- admp: (Gastrula:Bud, RNA in situ) PMID:11784095
- aldh1a2: (Segmentation:5-9 somites, RNA in situ) PMID:25724646; (Segmentation:5-9 somites, RNA in situ) PMID:17079270; 10 more
- aldoaa: (Segmentation:20-25 somites, RNA in situ); (Segmentation:5-9 somites, RNA in situ); 1 more
- alx1: (Gastrula:Bud, RNA in situ) PMID:31312422; (Segmentation:1-4 somites, RNA in situ) PMID:31312422
- aplnra: (Segmentation:5-9 somites, RNA in situ) PMID:26017639
- atoh8: (Segmentation:5-9 somites, RNA in situ) PMID:34120256; (Segmentation:20-25 somites, RNA in situ) PMID:34120256; 4 more
- blf: (Segmentation:1-4 somites, RNA in situ) PMID:15890328
- bmp1a: (Segmentation:20-25 somites, RNA in situ) PMID:23739134
- bmp3 (bone morphogenetic protein 3): (Segmentation:20-25 somites, RNA in situ) PMID:20828405
- bmper: (Pharyngula:Prim-5, RNA in situ) PMID:17618647; (Gastrula:Bud, RNA in situ) PMID:19418450
- boc: (Gastrula:90%-epiboly, RNA in situ) PMID:15776441; (Gastrula:Bud, RNA in situ) PMID:15776441; 1 more
- btg2: (Segmentation:5-9 somites, RNA in situ)
- ccdc137 (coiled-coil domain containing 137): (Segmentation:5-9 somites, RNA in situ)
- ccnb1: (Segmentation:5-9 somites, RNA in situ)
- cdh2: (Segmentation:5-9 somites, RNA in situ) PMID:18045497
- cdx1a: (Segmentation:10-13 somites, RNA in situ) PMID:16457800; (Gastrula:Bud, RNA in situ) PMID:24008197; 3 more
- cdx4: (Segmentation:5-9 somites, RNA in situ) PMID:30080849; (Segmentation:10-13 somites, RNA in situ) PMID:19158186
- cers2a: (Segmentation:14-19 somites, RNA in situ) PMID:23203913
- cers2b: (Segmentation:5-9 somites, RNA in situ) PMID:23203913; (Segmentation:14-19 somites, RNA in situ) PMID:23203913
- chpfb: (Segmentation:14-19 somites, RNA in situ) PMID:23703795
- clic4: (Segmentation:10-13 somites, RNA in situ) PMID:19007914; (Segmentation:14-19 somites, RNA in situ) PMID:19007914
- col4a1: (Segmentation:10-13 somites, RNA in situ); (Segmentation:1-4 somites, RNA in situ); 2 more
- col5a2a: (Segmentation:14-19 somites, RNA in situ); (Segmentation:5-9 somites, RNA in situ); 1 more
- crestin: (Segmentation:14-19 somites, RNA in situ) PMID:34120256
- cspg4: (Segmentation:20-25 somites, RNA in situ) PMID:32240230
- cxcl12b: (Segmentation:5-9 somites, RNA in situ); (Segmentation:14-19 somites, RNA in situ) PMID:17517144; 4 more
- cxcr4b: (Segmentation:14-19 somites, RNA in situ) PMID:17517144; (Segmentation:20-25 somites, RNA in situ) PMID:17517144; 2 more
- cyp26a1: (Segmentation:10-13 somites, RNA in situ) PMID:17953490; (Segmentation:5-9 somites, RNA in situ) PMID:17953490; 1 more
- cyp26c1: (Segmentation:1-4 somites, RNA in situ) PMID:31312422; (Gastrula:Bud, RNA in situ) PMID:31312422; 2 more
- dact1: (Segmentation:10-13 somites, RNA in situ) PMID:15539487; (Segmentation:10-13 somites, RNA in situ) PMID:15188426; 2 more
- dact2: (Segmentation:5-9 somites, RNA in situ) PMID:15188426; (Segmentation:1-4 somites, RNA in situ) PMID:39570288
- dag1 (dystroglycan 1): (Segmentation:10-13 somites, RNA in situ) PMID:12091319
- dhrs3a: (Gastrula:Bud, RNA in situ) PMID:19874812
- dlc: (Gastrula:Bud, RNA in situ); (Gastrula:Bud, RNA in situ) PMID:22723933; 8 more
- dld (deltaD): (Segmentation:5-9 somites, RNA in situ) PMID:17826762; (Segmentation:10-13 somites, RNA in situ) PMID:19158186
- dlx3b: (Gastrula:Bud, RNA in situ) PMID:21203473
- dmrt2a: (Gastrula:Bud, RNA in situ) PMID:16765934
- dnm2a: (Segmentation:20-25 somites, RNA in situ) PMID:26842864; (Segmentation:10-13 somites, RNA in situ) PMID:26842864; 2 more
- efemp2a: (Segmentation:14-19 somites, RNA in situ)
- efemp2b: (Segmentation:5-9 somites, RNA in situ); (Segmentation:10-13 somites, RNA in situ); 2 more
- eif4a1a: (Segmentation:14-19 somites, RNA in situ); (Segmentation:5-9 somites, RNA in situ)
- enah: (Pharyngula:Prim-5, RNA in situ)
- epha4a: (Segmentation:5-9 somites, RNA in situ) PMID:27385009
- epha7: (Segmentation:14-19 somites, RNA in situ) PMID:8806819
- ephb3a: (Gastrula:Bud, RNA in situ) PMID:8149909
- esrra: (Segmentation:5-9 somites, RNA in situ); (Segmentation:1-4 somites, RNA in situ); 1 more
- etv4: (Gastrula:Bud, RNA in situ) PMID:9671318
- etv5b: (Segmentation:5-9 somites, RNA in situ) PMID:25724646
- eve1: (Segmentation:5-9 somites, RNA in situ) PMID:17937393; (Gastrula:Bud, RNA in situ) PMID:17937393
- fbln1: (Segmentation:20-25 somites, RNA in situ) PMID:23739134
- fbn3: (Segmentation:1-4 somites, RNA in situ) PMID:18816837; (Segmentation:20-25 somites, RNA in situ) PMID:18816837
- fgf17: (Segmentation:5-9 somites, RNA in situ) PMID:25724646
- fgf8a: (Gastrula:Bud, RNA in situ) PMID:24008197; (Segmentation:10-13 somites, RNA in situ) PMID:15921674; 3 more
- fgfr2: (Gastrula:Bud, RNA in situ) PMID:14516681
- fgfrl1a: (Segmentation:20-25 somites, RNA in situ) PMID:20828405
- flot1b: (Pharyngula:Prim-5, RNA in situ) PMID:15690489
- flrt3: (Segmentation:10-13 somites, RNA in situ); (Segmentation:1-4 somites, RNA in situ); 1 more
- foxc1a: (Segmentation:1-4 somites, RNA in situ) PMID:31312422; (Segmentation:10-13 somites, RNA in situ) PMID:31312422; 4 more
- foxc1b: (Segmentation:14-19 somites, RNA in situ)
- foxd2: (Segmentation:10-13 somites, RNA in situ) PMID:9683740
- foxd5: (Gastrula:Bud, RNA in situ) PMID:19818746; (Gastrula:Bud, RNA in situ) PMID:9683740
- foxl2a: (Segmentation:10-13 somites, RNA in situ) PMID:36341978
- foxl2b: (Segmentation:10-13 somites, RNA in situ) PMID:36341978
- fsta: (Segmentation:1-4 somites, RNA in situ) PMID:31312422; (Gastrula:Bud, RNA in situ) PMID:19418450; 6 more
- fstl1b: (Segmentation:5-9 somites, RNA in situ); (Segmentation:14-19 somites, RNA in situ)
- fzd2: (Segmentation:5-9 somites, RNA in situ) PMID:11477686; (Segmentation:1-4 somites, RNA in situ) PMID:11477686; 1 more
- fzd7b: (Segmentation:5-9 somites, RNA in situ)
- gadd45ba: (Segmentation:5-9 somites, RNA in situ) PMID:25205658; (Segmentation:10-13 somites, RNA in situ) PMID:25205658; 1 more
- gas1a: (Segmentation:5-9 somites, RNA in situ)
- gli1: (Gastrula:50%-epiboly, RNA in situ); (Gastrula:75%-epiboly, RNA in situ); 5 more
- gli2a: (Segmentation:1-4 somites, RNA in situ) PMID:12620981
- glud1b: (Segmentation:14-19 somites, RNA in situ)
- gnai2a: (Segmentation:26+ somites, RNA in situ); (Pharyngula:Prim-5, RNA in situ); 5 more
- greb1: (Segmentation:1-4 somites, RNA in situ) PMID:28606834
- grnb: (Segmentation:5-9 somites, RNA in situ) PMID:16277664
- has2: (Gastrula:75%-epiboly, RNA in situ); (Gastrula:Bud, RNA in situ); 4 more
- her1: (Gastrula:Germ-ring, RNA in situ); (Gastrula:Bud, RNA in situ); 8 more
- her7: (Gastrula:Bud, RNA in situ) PMID:22723933
- hhip: (Gastrula:Bud, RNA in situ) PMID:16765934
- hivep2a (HIVEP zinc finger 2a): (Segmentation:14-19 somites, RNA in situ); (Segmentation:1-4 somites, RNA in situ); 2 more
- hmcn2: (Segmentation:20-25 somites, RNA in situ) PMID:23739134
- hoxa3a: (Segmentation:5-9 somites, RNA in situ) PMID:15054858
- hoxa9a: (Segmentation:10-13 somites, RNA in situ) PMID:13679919; (Segmentation:10-13 somites, RNA in situ) PMID:16457800; 2 more
- hoxb1a: (Segmentation:5-9 somites, RNA in situ) PMID:9799433
- hoxb1b: (Gastrula:Bud, RNA in situ) PMID:16102743; (Segmentation:5-9 somites, RNA in situ) PMID:30080849
- hoxb3a: (Segmentation:5-9 somites, RNA in situ) PMID:15054858
- hoxb5a (homeobox B5a): (Segmentation:10-13 somites, RNA in situ) PMID:9799433; (Segmentation:10-13 somites, RNA in situ) PMID:13679919
- hoxb6b: (Segmentation:10-13 somites, RNA in situ) PMID:13679919; (Segmentation:1-4 somites, RNA in situ) PMID:13679919
- hoxb7a: (Segmentation:10-13 somites, RNA in situ) PMID:16457800; (Segmentation:10-13 somites, RNA in situ) PMID:13679919; 1 more
- hoxb8a: (Segmentation:10-13 somites, RNA in situ) PMID:13679919
- hoxb8b: (Segmentation:10-13 somites, RNA in situ) PMID:13679919
- hoxb9a: (Segmentation:20-25 somites, RNA in situ) PMID:26335559
- hoxc10a: (Segmentation:5-9 somites, RNA in situ) PMID:26335559; (Segmentation:10-13 somites, RNA in situ) PMID:26335559; 1 more
- hoxc6a: (Segmentation:14-19 somites, RNA in situ) PMID:26335559; (Segmentation:10-13 somites, RNA in situ) PMID:26335559; 2 more
- hoxc6b: (Segmentation:1-4 somites, RNA in situ) PMID:26335559; (Segmentation:5-9 somites, RNA in situ) PMID:26335559; 1 more
- hoxc8a: (Segmentation:14-19 somites, RNA in situ) PMID:26335559; (Segmentation:10-13 somites, RNA in situ) PMID:9799433; 5 more
- hoxd12a: (Segmentation:20-25 somites, RNA in situ) PMID:26335559
- hsd17b10: (Segmentation:14-19 somites, RNA in situ)
- hsp90aa1.1: (Segmentation:14-19 somites, RNA in situ) PMID:19007914; (Segmentation:14-19 somites, RNA in situ); 2 more
- id1: (Segmentation:5-9 somites, RNA in situ); (Segmentation:14-19 somites, RNA in situ)
- id:ibd3148 (id:ibd3148): (Segmentation:10-13 somites, RNA in situ)
- id:ibd3370: (Segmentation:5-9 somites, RNA in situ)
- id:ibd5115: (Segmentation:5-9 somites, RNA in situ); (Segmentation:10-13 somites, RNA in situ)
- id:ibd5116: (Segmentation:10-13 somites, RNA in situ)
- il17rd: (Gastrula:Bud, RNA in situ) PMID:24008197
- im:7158469: (Gastrula:75%-epiboly, RNA in situ); (Gastrula:Shield, RNA in situ); 8 more
- im:7159607: (Segmentation:14-19 somites, RNA in situ)
- im:7160493: (Gastrula:75%-epiboly, RNA in situ); (Gastrula:90%-epiboly, RNA in situ); 4 more
- ism1: (Gastrula:Bud, RNA in situ) PMID:33367974
- itga11a: (Segmentation:14-19 somites, RNA in situ)
- jam2b: (Segmentation:10-13 somites, RNA in situ) PMID:26370768
- kdm5ba: (Segmentation:5-9 somites, RNA in situ)
- lbx2: (Gastrula:Bud, RNA in situ) PMID:19216761
- ldb2b: (Segmentation:5-9 somites, RNA in situ) PMID:9507128
- lfng: (Segmentation:14-19 somites, RNA in situ); (Segmentation:5-9 somites, RNA in situ)
- lpin1a: (Gastrula:Bud, RNA in situ) PMID:33456573
- lratb.1: (Segmentation:10-13 somites, RNA in situ); (Segmentation:1-4 somites, RNA in situ); 1 more
- luzp1: (Segmentation:10-13 somites, RNA in situ); (Segmentation:5-9 somites, RNA in situ); 2 more
- mcm2 (minichromosome maintenance complex component 2): (Segmentation:1-4 somites, RNA in situ) PMID:30329080; (Gastrula:Bud, RNA in situ) PMID:30329080
- mdfi: (Segmentation:14-19 somites, RNA in situ)
- mdka: (Segmentation:1-4 somites, RNA in situ) PMID:15833916; (Segmentation:14-19 somites, RNA in situ) PMID:15833916; 5 more
- meox1: (Segmentation:10-13 somites, RNA in situ) PMID:25725067
- mespaa: (Gastrula:Bud, RNA in situ) PMID:10725245; (Segmentation:5-9 somites, RNA in situ) PMID:10725245; 1 more
- mespab: (Gastrula:Bud, RNA in situ) PMID:22562204; (Segmentation:10-13 somites, RNA in situ) PMID:22562204; 1 more
- mespba: (Segmentation:10-13 somites, RNA in situ) PMID:25725067; (Segmentation:10-13 somites, RNA in situ) PMID:10725245; 2 more
- mespbb: (Gastrula:Bud, RNA in situ) PMID:22562204; (Segmentation:10-13 somites, RNA in situ) PMID:22562204; 1 more
- mllt3: (Segmentation:1-4 somites, RNA in situ) PMID:35429189
- mn1b: (Segmentation:10-13 somites, RNA in situ); (Segmentation:1-4 somites, RNA in situ); 1 more
- msgn1 (mesogenin 1): (Gastrula:75%-epiboly, RNA in situ) PMID:24296303; (Segmentation:14-19 somites, RNA in situ) PMID:28691257; 7 more
- myf5: (Segmentation:5-9 somites, RNA in situ) PMID:23992145; (Segmentation:10-13 somites, RNA in situ) PMID:25725067; 4 more
- myh10: (Segmentation:1-4 somites, RNA in situ) PMID:24613615; (Segmentation:10-13 somites, RNA in situ) PMID:24613615; 1 more
- myod1: (Segmentation:10-13 somites, RNA in situ) PMID:16545363; (Segmentation:10-13 somites, RNA in situ) PMID:17032765; 57 more
- myog: (Pharyngula:Prim-5, RNA in situ) PMID:27477184; (Segmentation:5-9 somites, RNA in situ) PMID:23466355; 1 more
- nfixa: (Segmentation:5-9 somites, RNA in situ) PMID:23482488
- nkd1: (Pharyngula:Prim-5, RNA in situ) PMID:17689523; (Gastrula:Bud, RNA in situ) PMID:17689523
- nkx2-5: (Segmentation:5-9 somites, RNA in situ); (Segmentation:1-4 somites, RNA in situ); 1 more
- nog1: (Segmentation:1-4 somites, RNA in situ) PMID:10491267; (Segmentation:5-9 somites, RNA in situ) PMID:10491267
- notch3: (Segmentation:5-9 somites, RNA in situ) PMID:15921674
- nr2f1a: (Segmentation:5-9 somites, RNA in situ) PMID:22836912
- nr2f5: (Segmentation:1-4 somites, RNA in situ) PMID:22836912
- nr2f6b: (Gastrula:Germ-ring, RNA in situ); (Gastrula:Bud, RNA in situ); 7 more
- nr6a1b (nuclear receptor subfamily 6, group A, member 1b): (Segmentation:5-9 somites, RNA in situ) PMID:41733738
- nt5dc2: (Segmentation:1-4 somites, RNA in situ); (Segmentation:14-19 somites, RNA in situ); 2 more
- ntmt1 (N-terminal Xaa-Pro-Lys N-methyltransferase 1): (Gastrula:Germ-ring, RNA in situ); (Gastrula:Shield, RNA in situ); 4 more
- optc: (Segmentation:14-19 somites, RNA in situ)
- pax3a: (Segmentation:10-13 somites, RNA in situ) PMID:25725067
- pcdh10b: (Segmentation:10-13 somites, RNA in situ) PMID:16261626; (Segmentation:20-25 somites, RNA in situ) PMID:16261626; 4 more
- pcdh8.1: (Segmentation:5-9 somites, RNA in situ) PMID:15921674; (Segmentation:5-9 somites, RNA in situ) PMID:14660439; 30 more
- pir: (Segmentation:14-19 somites, RNA in situ)
- ppargc1a: (Gastrula:Shield, RNA in situ); (Gastrula:75%-epiboly, RNA in situ); 4 more
- prrc1: (Segmentation:5-9 somites, RNA in situ) PMID:18342848
- prtga: (Segmentation:10-13 somites, RNA in situ) PMID:16881056; (Segmentation:20-25 somites, RNA in situ) PMID:16881056
- ptch2: (Gastrula:Bud, RNA in situ) PMID:16765934; (Segmentation:5-9 somites, RNA in situ) PMID:10769242
- ptk2aa: (Pharyngula:Prim-15, RNA in situ) PMID:28625871; (Pharyngula:Prim-25, RNA in situ) PMID:28625871
- qkia: (Segmentation:14-19 somites, RNA in situ) PMID:19007914; (Segmentation:10-13 somites, RNA in situ) PMID:19007914; 1 more
- raph1b: (Segmentation:10-13 somites, RNA in situ); (Segmentation:1-4 somites, RNA in situ); 1 more
- rbfox1l: (Segmentation:14-19 somites, RNA in situ) PMID:19007914; (Segmentation:10-13 somites, RNA in situ) PMID:19007914
- rbm24b: (Segmentation:10-13 somites, RNA in situ) PMID:39323318; (Pharyngula:Prim-5, RNA in situ) PMID:39323318; 3 more
- rcan3: (Segmentation:20-25 somites, RNA in situ) PMID:20828405
- rdh10a: (Segmentation:1-4 somites, RNA in situ) PMID:19874812
- rhoub: (Segmentation:5-9 somites, RNA in situ); (Segmentation:1-4 somites, RNA in situ); 1 more
- ripply1: (Segmentation:10-13 somites, RNA in situ) PMID:25725067
- rxrgb: (Segmentation:5-9 somites, RNA in situ); (Segmentation:1-4 somites, RNA in situ); 1 more
- sb:eu932: (Segmentation:14-19 somites, RNA in situ)
- sema3aa: (Segmentation:5-9 somites, RNA in situ) PMID:10386838; (Segmentation:14-19 somites, RNA in situ) PMID:10386838; 1 more
- sesn1: (Segmentation:1-4 somites, RNA in situ) PMID:17038485
- sfrp1a: (Gastrula:Bud, RNA in situ) PMID:16545988; (Segmentation:1-4 somites, RNA in situ) PMID:16545988
- si:ch1073-184j22.2 (si:ch1073-184j22.2): (Segmentation:14-19 somites, RNA in situ); (Segmentation:20-25 somites, RNA in situ); 5 more
- si:ch211-222l21.1: (Segmentation:5-9 somites, RNA in situ)
- si:ch211-279m15.1 (si:ch211-279m15.1): (Segmentation:5-9 somites, RNA in situ)
- smyhc1: (Segmentation:10-13 somites, RNA in situ) PMID:24613615
- snai1a: (Segmentation:5-9 somites, RNA in situ) PMID:8306877; (Segmentation:5-9 somites, RNA in situ) PMID:8306883; 16 more
- sp5l: (Segmentation:5-9 somites, RNA in situ) PMID:30080849
- spry1: (Segmentation:1-4 somites, RNA in situ) PMID:18729221
- spry2: (Gastrula:Bud, RNA in situ) PMID:24008197
- ssb: (Segmentation:14-19 somites, RNA in situ); (Segmentation:5-9 somites, RNA in situ)
- st3gal8: (Segmentation:1-4 somites, RNA in situ); (Segmentation:10-13 somites, RNA in situ); 2 more
- st6gal2a: (Pharyngula:Prim-5, RNA in situ) PMID:20855889
- tbx1: (Gastrula:Bud, RNA in situ) PMID:31312422; (Segmentation:1-4 somites, RNA in situ) PMID:31312422; 2 more
- tbx16: (Gastrula:Bud, RNA in situ) PMID:18056260; (Gastrula:Bud, RNA in situ) PMID:26893345; 10 more
- tbx16l: (Segmentation:14-19 somites, RNA in situ) PMID:16847349; (Segmentation:5-9 somites, RNA in situ) PMID:20452340; 4 more
- tbx22: (Pharyngula:Prim-5, RNA in situ) PMID:19418442
- tbx6: (Gastrula:Shield, RNA in situ); (Gastrula:Shield, RNA in situ) PMID:24296303; 24 more
- tcf15: (Segmentation:5-9 somites, RNA in situ) PMID:13679919; (Segmentation:1-4 somites, RNA in situ) PMID:13679919
- tfeb: (Segmentation:10-13 somites, RNA in situ) PMID:21932325
- tgfbi: (Segmentation:14-19 somites, RNA in situ) PMID:19007914; (Segmentation:10-13 somites, RNA in situ) PMID:19007914
- tjp3: (Segmentation:10-13 somites, RNA in situ) PMID:17632043
- tln2a: (Segmentation:10-13 somites, RNA in situ) PMID:26310270
- tln2b: (Segmentation:10-13 somites, RNA in situ) PMID:26310270
- tnfsf18: (Gastrula:Bud, RNA in situ) PMID:19598108
- traf4a: (Segmentation:14-19 somites, RNA in situ) PMID:15749085; (Segmentation:5-9 somites, RNA in situ) PMID:15749085; 1 more
- tsc22d2: (Segmentation:10-13 somites, RNA in situ)
- ttn.1: (Segmentation:1-4 somites, RNA in situ); (Segmentation:14-19 somites, RNA in situ); 2 more
- twist1a: (Segmentation:14-19 somites, RNA in situ) PMID:23028350
- twist1b: (Segmentation:14-19 somites, RNA in situ) PMID:17685477
- ube2l3a: (Segmentation:14-19 somites, RNA in situ)
- unc119b: (Segmentation:5-9 somites, RNA in situ) PMID:31055152
- unc45b: (Segmentation:5-9 somites, immunohistochemistry) PMID:24613615; (Segmentation:10-13 somites, RNA in situ) PMID:24613615; 3 more
- vcana: (Segmentation:20-25 somites, RNA in situ) PMID:15003632
- vcanb: (Segmentation:14-19 somites, RNA in situ) PMID:15003632; (Segmentation:20-25 somites, RNA in situ) PMID:15003632
- wif1: (Segmentation:10-13 somites, RNA in situ) PMID:16847349; (Segmentation:5-9 somites, RNA in situ) PMID:16847349; 9 more
- wnt11f2: (Segmentation:1-4 somites, RNA in situ) PMID:39570288; (Segmentation:1-4 somites, RNA in situ) PMID:12676324
- wnt3a: (Gastrula:Bud, RNA in situ) PMID:18606146; (Segmentation:1-4 somites, RNA in situ) PMID:18606146
- wnt5b: (Gastrula:Bud, RNA in situ) PMID:24008197; (Segmentation:1-4 somites, RNA in situ) PMID:12676324; 1 more
- wu:fb80e01: (Segmentation:14-19 somites, RNA in situ)
- wu:fc18c07 (wu:fc18c07): (Pharyngula:Prim-5, RNA in situ)
- wu:fc57f07: (Segmentation:14-19 somites, RNA in situ); (Segmentation:5-9 somites, RNA in situ)
- zfand5a: (Segmentation:5-9 somites, RNA in situ)
